# cellular response to light stimulus

Organism: Bos taurus
Source: Gene Ontology annotations
Aspect: biological process
Evidence codes: IBA biological aspect of ancestor; IEA electronic annotation

Any process that results in a change in state or activity of a cell (in terms of movement, secretion, enzyme production, gene expression, etc.) as a result of a light stimulus, electromagnetic radiation of wavelengths classified as infrared, visible or ultraviolet light.

Genes annotated directly (2):
- TRPM1 (transient receptor potential cation channel subfamily M member 1): involved in, IEA
- OPN5 (opsin 5): involved in, IEA

Genes annotated directly: involved in, IBA (6):
- RHO (rhodopsin)
- OPN1SW (opsin 1, short wave sensitive)
- GPR88 (G protein-coupled receptor 88)
- RRH (retinal pigment epithelium-derived rhodopsin homolog)
- OPN1LW (opsin 1, long wave sensitive)
- RGR (retinal G protein coupled receptor)

Further genes annotated to more specific terms (53):
- RUVBL2 (RuvB like AAA ATPase 2)
- AQP1 (aquaporin 1)
- ZBTB1 (zinc finger and BTB domain containing 1)
- STK11 (serine/threonine kinase 11)
- YY1 (YY1 transcription factor)
- MME (membrane metalloendopeptidase)
- HYAL1 (hyaluronidase 1)
- MAPK13 (mitogen-activated protein kinase 13)
- CRIP1 (cysteine rich protein 1)
- ACTR5 (actin related protein 5)
- DSG1 (desmoglein 1)
- DHX36 (DEAH-box helicase 36)
- GNAT2 (G protein subunit alpha transducin 2)
- COPS9 (COP9 signalosome subunit 9)
- MAP3K20 (mitogen-activated protein kinase kinase kinase 20)
- POLD3 (DNA polymerase delta 3, accessory subunit)
- SDE2 (SDE2 telomere maintenance homolog)
- GNAT1 (G protein subunit alpha transducin 1)
- METTL3 (methyltransferase 3, N6-adenosine-methyltransferase complex catalytic subunit)
- CUL4B (cullin 4B)
- MC1R (melanocortin 1 receptor)
- TIMP1 (TIMP metallopeptidase inhibitor 1)
- N4BP1 (NEDD4 binding protein 1)
- NLRP1 (NLR family pyrin domain containing 1)
- SMPD1 (sphingomyelin phosphodiesterase 1)
- CDKN1A (cyclin dependent kinase inhibitor 1A)
- MAPK11 (mitogen-activated protein kinase 11)
- ERCC4 (ERCC excision repair 4, endonuclease catalytic subunit)
- MMP1 (matrix metallopeptidase 1)
- EIF2S1 (eukaryotic translation initiation factor 2 subunit alpha)
- HYAL2 (hyaluronidase 2)
- NOC2L (NOC2 like nucleolar associated transcriptional repressor)
- TMEM161A (transmembrane protein 161A)
- RBX1 (ring-box 1)
- PRKCD (protein kinase C delta)
- MMP2 (matrix metallopeptidase 2)
- DDB2 (damage specific DNA binding protein 2)
- XPC (XPC complex subunit, DNA damage recognition and repair factor)
- HYAL3 (hyaluronidase 3)
- PPID (peptidylprolyl isomerase D)
- NEDD4 (NEDD4 E3 ubiquitin protein ligase)
- SLC24A4 (solute carrier family 24 member 4)
- MMP3 (matrix metallopeptidase 3)
- A0AAF6YHR7
- BAK1 (BCL2 antagonist/killer 1)
- ATR (ATR serine/threonine kinase)
- CASP9 (caspase 9)
- AURKB (aurora kinase B)
- ERCC1 (ERCC excision repair 1, endonuclease non-catalytic subunit)
- PDE6C (phosphodiesterase 6C)
- SIRT1 (sirtuin 1)
- MMP9 (matrix metallopeptidase 9)
- MYC (MYC proto-oncogene, bHLH transcription factor)

Identifier: GO:0071482
Parent terms: is a response to light stimulus; is a cellular response to radiation
Child terms with annotated genes: G protein-coupled opsin signaling pathway (4); cellular response to UV (51); cellular response to light intensity (1)
